Organism: Mus musculus
Source: miEAA, NPInter mature

microRNAs (6):
- mmu-miR-494-3p
- mmu-miR-330-3p
- mmu-miR-125b-2-3p
- mmu-miR-142a-3p
- mmu-miR-18b-5p
- mmu-miR-18a-3p

microRNA set: Dgcr2
